isthmic roof plate
Mus musculus (genes given as human orthologs), Harmonizome dataset Allen Brain Atlas Adult Mouse Brain Tissue Gene Expression Profiles

Set type: tissue
Association: gene-tissue associations by differential expression of gene across tissues
Measurement: gene expression by in situ hybridization

High expression (832):
DPP7, FEM1B, CAPSL, SHMT2, CRELD1, SLC2A1, SLC30A4, OPTC, HSF5, OCRL, MAB21L4, DNALI1, DNAH14, PTPRS, CCDC181, DSG2, CA9, TMEM201, RAB34, NRG3, LRRC46, GARIN5A, ZSCAN26, NIPSNAP1, SAXO4,
RTP2, TGFBR2, TTC12, C20orf96, TAF9B, SNAP47, ATP13A2, FAM47A, GRM4, LRRC71, HECA, DLEC1, FHL1, PHAX, CHCHD1, SPATA24, DUSP22, C22orf23, RBL2, IFT81, TM4SF1, IGF2R, CCDC191, CFAP126, RCN2,
PCDHA13, TTC21A, SPATA18, PNKP, UBXN10, SQLE, TTC29, CRELD2, LRRC43, PCM1, CCDC180, RAD9A, MAP3K19, TTC16, TEKT1, DNAH12, MEX3C, TTLL9, UAP1L1, TMEM212, MINAR2, GAP43, MAEA, MIA, ZNF641,
LRRN4, PRKRA, SACK1D, SDAD1, CFAP161, GABRG2, CTBP1, STON2, CDC42BPA, AK7, RNF166, CBFB, TTLL8, CNTLN, SPSB1, CCDC78, ATE1, TULP3, UCHL3, RBFOX2, MRGPRG, EVX1, GOT1L1, CCDC158, GPC5,
AMT, CYP4F2, GTF2E1, CFAP91, APMAP, TYW3, GLB1, SPAG16, B3GNT5, TMEM44, CFAP100, ZNF628, UBE2L3, CHUK, ONECUT1, VIT, AKAP14, TMEM67, DRC11, RRP15, FAM216B, STAT6, CFAP54, RMC1, DBH,
RPL26, DYNC2LI1, DRC1, ENKUR, CLINT1, FLII, DISP1, DNAH6, SERAC1, SRL, ZNF780B, ISM1, MCRIP1, CCL11, SLC6A2, CCL28, GRIN1, PTGER1, KRT39, MYBPH, NAGK, SYT1, CASP9, ITPKB, SLC35D2,
DCDC1, SLC10A4, CEPT1, HCRTR1, DNAJC6, SOD1, SYF2, CNOT9, RAG1, RPS6, PREP, ARHGEF15, DBI, BHLHE23, TMEM89, SERPINE2, MDH1B, APOE, CFAP44, NFKBIL1, FOXJ1, DCAF6, PKIA, CDHR4, IK,
NLRC4, SPTSSA, PSMD11, C14orf119, MRPL9, TAFA5, CLU, FNDC8, TPH2, THEM4, NUP153, ACACA, MCEMP1, NOL7, SAYSD1, SDHAF3, ZNF664, WIPI2, FSIP1, PSMB6, RPS14, PTCHD3, CRIP3, EMX2, TMEM94,
GJA1, CFAP43, TPPP2, FOXK2, LIG3, OSTN, GARNL3, RAN, DCAF5, SUCLG1, DNAJC25, MUC6, TIMM17B, LRRC18, PRKAR2A, NMNAT2, FBXL2, ZNF773, EGFLAM, CFAP263, SUPT16H, MPEG1, ODAD1, POGLUT1, SIRAL2,
SELENON, FNIP2, NAAA, LHX9, PPIL6, USF1, RSAD2, ARMC2, ZDHHC18, ZNF180, DYNLRB2, MIER1, NLRP12, USP7, GANAB, BCAM, PSMA6, NAT8B, RNH1, FADS2, PCDHGB1, FLNA, ASCC1, XDH, TC2N,
NODAL, KCNMB1, ZBBX, SLC35G2, TMED10, G6PC3, SCGN, ADPRM, SNX30, NTAN1, C6orf118, DHDDS, PTDSS1, AP2A1, DENND3, SPAG6, PDLIM7, MYO7A, ELMOD3, KLHL7, NSD2, RARRES2, KREMEN1, AQP4, ZDHHC14,
ENDOG, DNAI3, CLDND1, CFAP141, CACFD1, MOCS2, VWA3A, MPZL1, KLHL38, PRMT2, SLAIN1, AIDA, BOLA1, SPA17, ZNF394, EMC7, RP2, PHF10, GNPDA1, ZNF286A, GPALPP1, POLR3K, TEX261, FAM149A, FOXA2,
HYOU1, DNAH9, TUBB3, GYG1, TOB1, SMG7, SYNGR3, RAB9B, STK36, SFR1, GABRR2, ASB1, NBR1, RPS8, ARHGAP44, DUSP10, FAN1, ELF3, DRC9, LRRC36, CD9, AGR3, MAPK15, TECRL, MIP,
OPN3, MFSD12, DCUN1D5, ALDH4A1, CYTH3, DYNLT5, PALS2, FBXL19, SGPL1, RWDD2A, ITGA8, TCTA, GFRAL, MYO1E, KRABD3, PTGER3, LIPN, PAQR6, PCDHGA3, ALS2, CATSPER1, ITPRIPL2, ACOT2, ZNF445, MRTFA,
NDRG2, PCDHA2, STX7, TMTC3, STARD4, MANBA, KLHL22, TOR2A, USP39, PROKR1, CKAP4, GABPB2, DOP1B, LAX1, NEXN, CD109, UQCRFS1, RNF19B, MYOG, C8G, AFDN, TAS2R31, TMIE, DDX11, PTCHD4,
DAND5, UCN, ATXN7L1, ERC1, BTBD7, ISCA2, FSHR, GATAD1, RAB5C, FHAD1, NEIL1, RDH11, MTSS2, MFSD2A, RTCB, ACTL6A, GPR63, LURAP1, RABEP1, PEG3, MTCL1, BBS9, TMEM204, PNISR, RPS16,
CD63, TNFSF13, COX7B, PDLIM4, TTC1, RTL5, SNAP29, SPAG8, SMAD9, SPRY3, TSKU, AURKA, ARRB1, CALHM2, TAOK2, CDH22, LIN28B, MTMR4, TST, GIT2, CCDC138, GABPA, ARHGAP31, KCNG2, ST8SIA3,
NAE1, TBC1D32, COPG1, LHX1, MCFD2, B3GALNT2, C10orf53, RPS4Y1, PDE5A, CNPPD1, MMP24, NREP, NOTO, CORIN, MOS, INSIG1, CASKIN1, DCK, AFF1, ZMIZ1, TPD52, RPS20, CUL4B, SLC35C1, CHRNA5,
DUSP11, EFHC1, HBEGF, GDF10, GNG13, PFDN5, CDC42EP4, STYXL2, PIGC, TMEM41A, JADE2, RIMOC1, DRG2, CCNK, WWTR1, BEX4, SAMD8, APBA3, ARHGAP5, CYGB, CABCOCO1, GNG3, VWA3B, TMEM8B, RIC8A,
ZNF276, RASA1, PKP3, AK1, FOXP4, SLAIN2, CCDC89, HIPK1, FAM107A, KIF16B, PSPC1, MRGPRX4, SMG1, AKR1B1, NUBP2, RELN, SLC25A27, CYP2J2, PSMD13, PHC2, TMX3, SCRN1, TLN1, ATP6V1C1, FGF7,
DCTN4, MMRN1, MICALL2, GGCT, DKK1, TMEM87B, SPATA32, FRMPD2, MUL1, CRB2, IRX3, GLRA2, ATP1A2, RAC3, ZNF559-ZNF177, TYSND1, DAO, KLF8, PRPF38B, DONSON, CXCL14, SLC35E4, MEGF8, GPRC5C, TMEM107,
LYPLAL1, APEX2, SNRNP200, PEX13, YWHAG, TRIP6, SLC9A3, RPL15, LPCAT1, TM2D2, ZNF142, TXNDC8, ZBTB46, SLC25A18, RMDN3, SLC9A5, PCSK6, PCDHB1, GKAP1, CDH15, FAM107B, CFAP45, GHR, CCDC97, EBF3,
FXYD6, NHLH2, FAM117A, PARP4, NEUROD1, ZNF687, PTPRZ1, EFHB, IFT43, RPL4, MLF1, CASQ2, PLA2G7, TMEM33, NALCN, SAFB, HOXC13, STRN3, SCML4, DRC10, SPARC, ZNF688, POU2AF3, PGRMC2, PREX2,
ZNF566, PEPD, KLRB1, TTLL5, C20orf141, DNAH2, SLC5A7, TTYH3, C3, SRD5A3, SRI, SORBS3, KPNB1, GPAT4, GRIA4, CSRP2, GABBR1, EML5, ATP5F1A, SYNE1, SUSD2, GATA5, PAXBP1, BRMS1, TMEM132C,
TMA7, ATG12, PIGG, RAB7A, AKNA, B3GNT4, ZNF865, UTP3, C20orf173, PAK2, LARP4, KIT, EDNRB, RXYLT1, PHC3, WIZ, CARD6, CNN3, ICMT, MEA1, VAMP4, PAPPA2, ZNF567, PSMB4, DMRTB1,
ZNF474, EPB41L1, DHX36, RHBDD1, EVA1C, CHSY1, SYNGR1, CCDC137, TEX9, TPRKB, PTPN13, TPT1, CEP72, ALPK2, PCDHGC4, SLC8B1, KITLG, EIF3G, MNX1, FBXO25, ODF2, TMEM69, ABLIM1, CAMK1, UMPS,
CBLN3, CSTA, FTH1, SLC29A4, SP8, NALF1, ATP6V1F, KRT81, COL6A2, PCDHGA6, SREBF1, LOC100507656, BIRC6, MTHFD2L, LRIG1, DSCC1, DEUP1, SREBF2, ELP1, FAF2, CHGB, LCAT, SLC18A2, KCNT1, PLTP,
GOT2, NTAQ1, KRT40, MYORG, HDDC3, PARN, SKI, CHAT, CHN2, SKIC3, DPEP3, S100A13, BDH2, SLC20A2, BMP6, LAYN, HPCAL1, OR11H6, USP33, THOC7, SCAP, IGSF5, IGDCC4, CHID1, LGR4,
LLGL1, ADGRF2P, SNCB, DFFB, ANKLE1, CHURC1, GNG5, TCFL5, RFX4, NTSR2, PPP6R2, DPYSL5, MEIG1, SLC23A3, RASSF9, FRMPD4, CAPN15, SELENOS, GRIK2, TMED3, RAG2, OLA1, ASTN2, RNF213, ANO6,
HAP1, MAP3K2, PIWIL4, LIAT1, NGB, CNR1, MAP4K4, SLC35E3, SIX2, SLC6A11, PSMB2, CELF4, ADAMTS20, SYNDIG1, KCNE3, PRELP, CDK5, CCL3L3, SEC16A, DDR1, CPEB2, PTCHD1, NKTR, CEP76, SPMAP2L,
TRMT9B, PSME2, BTG1, PRR9, ZNF219, PCDHAC1, GUCY2F, APPL2, HSD17B6, ZIC2, HSPBP1, MRPL35, PGF, TNIP3, GOLGB1, TMEM47, PKD2L1, S100A9, DCHS1, PRKG1, CTBP2, BBS5, IDH1, MAFK, ZFTA,
VSIG10L, HCN4, TNFSF8, ITFG2, DIPK2A, FGD3, RP9, DNAJC3, SDR16C5, PDP2, CEP128, ODAM, TCN2, CD164, ARMC3, SH3PXD2B, ITGB8, KIAA0753, LRCH1, DDX3X, KRT84, SPEF1, CSRNP3, DNMT3L, COL5A3,
TTLL6, RAB3GAP2, QRSL1, CRTAM, UBXN11, KMT2A, CFAP157, GRIN2C, ATG4B, TRAP1, ST3GAL2, SLC35D1, TCF25, VIM, CYB561, WWP2, PGM1, PRDM16, INTU, CEP126, RNF135, LHPP, RABGAP1, PLPP6, USP29,
KANSL3, CACUL1, CNBD2, CHERP, GNS, SMPDL3A, VAMP7

Low expression (560):
MDFIC RIN2 PRSS23 NFYB EEFSEC NOL3 AREG DENND4A RNASEH2B EIF4EBP2 C1orf54 PPFIA3 SGCE SH3BP1 CZIB HOGA1 ARHGEF25 TIPIN VPS37A FAM174C TOR1B CD4 LIME1 UGT1A3 CDK19
HABP2 HGFAC INF2 C11orf24 FHL2 ZSCAN20 MBL2 FNDC7 CCS ARL5A CCR5 DERL2 ABCF1 AMACR INMT PFDN2 ASH1L FANCE GET3 ALG9 PAN3 GPR152 MZT1 RETSAT CREM
EML4 TDRD3 TWF1 FBP1 TMA16 SLC25A30 PRR5 IL27 CSNK2A1 SLC41A2 RGS7 RPS6KA6 ITPRIP VPS37C GKN1 LCOR EBP FBXO31 ZDHHC4 HAPLN1 SKP1 SDHAF2 FAM171A2 GLP2R APPBP2
CPLANE2 PLA2G15 CD5 TCL1A KNG1 HSD17B13 ARHGEF1 C14orf39 SLITRK5 DDIT4 GAL3ST1 CCKBR NUDT15 PLEKHA1 DOK3 CCDC82 TYK2 EHBP1 IQCE OMA1 NPAS4 NCKAP5 BIK SMC5 PHTF1
LDLRAP1 ATP6V1D PRKCH UTP6 ANKRD49 KASH5 GUCD1 NMD3 PTBP3 ELOVL3 METRNL SIRT3 SBNO2 BET1L ISY1-RAB43 EIF3A KLF10 SHISA4 MYH11 SGK2 BAX SCN11A ZNF770 HSD17B2 MBNL2
PCYOX1 NOL12 COX10 ATP2A2 KGD4 SMURF1 CXCL17 CD302 TIMM10B FIZ1 EIF4G1 RRP9 APOF USP1 UBE2V1 DCXR ATP6V1B1 SLC12A9 FSCN2 AOC3 RASGRP4 SLC35G6 SIRT5 RAB27A DNAJC8
PAH FAM241B SFXN2 REEP6 CCR9 TMEM39B DOCK4 LMO7 ATP6V0A4 ICAM2 TRMT5 HES5 TAP1 NOAZFP ACE2 HHIPL2 EFNA3 SERPINA10 CST9L NOP9 TNPO3 ERBB2 FAIM2 FGFBP1 SCAMP2
PPP1R9B EPC2 PARP3 RPUSD1 SYNJ2 PTGES3L TBC1D10B SIRPB1 DMP1 CAMKMT COL5A2 LACTB TOP1 MMP20 GNRHR TRH ECSIT ARHGDIA TIPE1 PDE6A CTC1 PRMT2IP RAD54B GPR155 TSSK2
DHRS11 MBNL3 MORC2 SLC45A3 APOA4 FXYD5 FBN2 PITX3 N4BP2L1 OPRD1 DCAF17 BCL7C SYCN NAIF1 CDC20 ZDHHC13 MAS1 DPPA4 ANKRD13C HIRA TENM4 ZNF383 FEZF2 ABHD17C GOLT1A
ZFYVE1 LRRIQ4 FGD2 PIGW CWC25 BSPRY USP37 ENTPD5 EP400 CCL22 CORO1A CSN3 RAB3A MESP1 TPD52L3 F10 NCSTN GADD45B THPO EAF2 SELE IFRD1 CEP290 TMEM202 RCC1
NHP2 RASL10A GPT SBSN TMEM258 LRRC57 SLC1A1 GMNN GRHPR CRYZ FUCA2 ARC GPN2 VMA22 DEFB116 MTERF2 CCDC32 SERPINI2 NVL MME PPP1R7 CD96 SPNS3 INO80 SLC4A1
GRK1 LYG1 GDPGP1 HOXB4 RBM26 FGF9 PPIP5K2 BBS7 LINGO1 ALDH1B1 SLC9A1 C15orf40 POLE3 AMOTL1 SLC30A8 NMUR2 MMRN2 LPAR2 FAM151B PRKAG2 PHF23 HIC1 SCFD2 EPHA10 PRPF8
RAC2 MSH2 ZFYVE19 FGFR1OP2 RBSN GCC2 ZCCHC24 CDKL3 MRGPRX1 RIMBP2 NT5C1B VILL ADAT1 ATP10B IL17A ARFIP2 FRZB CDK2AP1 ITPRIPL1 RIOK3 TNFRSF25 MTRES1 XKR8 REEP4 ADGRF4
SSTR4 CWC15 PFDN1 FNBP4 ZNF638 SLC25A12 MINDY3 LRRC25 UGT2B7 TANGO2 PHKA2 RIOK2 SSH1 TFPT MGAT1 SOST EIF3H ZNF436 METAP2 IL10 DLX1 RGS16 G3BP2 ELOVL4 MTERF4
GDAP1L1 ANAPC1 ENTPD7 ABCA4 MCEE SLFN12L SLC25A45 OCEL1 SPTLC1 TMEM248 FAM167B CRISPLD1 FBXO46 RADX HESX1 COL7A1 FCHO2 BRD3 TAF4 YIPF4 GCAT MYH4 KLK8 GPX6 RGS19
FGFR4 NFXL1 MRPL12 MEAF6 LYZL1 CAMSAP3 CCHCR1 MYPN IGF2BP1 AKAP13 HERC6 ATF7IP2 ASPNAT CASTOR1 CSTF2T CYP3A5 PTGES3 GSTM3 YOD1 MIEF2 LIG1 FBXO32 PHOSPHO2 BBLN SRR
TGFBRAP1 OR8H1 ARHGEF18 FBXL18 RARS1 SLX4 DUOXA1 MFAP5 ATG4A TRIAP1 USH1C PEAK1 TPP1 AP5M1 SVIP YPEL3 MAGI3 F2RL1 TUBG2 PRICKLE2 S100G CCDC22 GNL1 TRMT10C RABGAP1L
FBXO21 ASPHD2 NUMB RNMT STXBP6 DUS1L WDR91 CCL21 CERS6 MED7 SYNJ1 ZNF282 GPR88 NLRX1 IFRD2 SECISBP2L SDS DNASE2B ARPP19 ATP6V0C GALNT4 SEPTIN1 METAP1D ERN2 TRIM42
ZCCHC9 CNNM3 MAP3K13 EED ASPDH EIF6 GTF2F2 GTF3C5 SMG5 INTS10 FAM171B RSAD1 SERINC3 TOX3 RNASEH2A RBM45 UPP1 BCCIP CHRNA10 ACTN4 CHST1 NDUFS6 EIF1AD GSC FAM110A
FCRL1 FLVCR2 CCNC TERB1 MRPL36 ACR CCN2 KLC1 SPMIP3 RALA VPS16 COA8 CEP63 HNF4A JMJD8 BTBD2 NAB1 MELK SEC61A2 BMP2K AP4B1 NRG4 MRTO4 ACTRT3 HDAC1
GRHL1 FLYWCH1 NXNL1 DKK2 WDR45B KRCC1 ANO4 HS1BP3 RTN4 C1QTNF7 EIF3C PWWP2B GLIPR2 ISG20L2 TLR6 CHN1 UNC5A SIGLEC10 PARVG DENND1C NUP35 GTSF1L ATXN7L3B ESRP1 TSLIG3C
CTSK FGG CRYBG3 CCDC77 HIP1 PRKCB REXO2 ZBTB48 GABRB3 KCNMB3 MTREX IL18BP RTKN LPIN3 PTGER4 YIPF7 SRPK1 PLA2G2C YEATS2 PTER TSGA10IP DSC1 NPBWR1 EZH1 ACO1
FBXO45 PTX3 FBF1 VPS53 LRRC4C CAVIN3 NDUFB7 FKBP3 LOC102723545 FUBP1
